Disease: spermatogenic failure 18
Species: Xenopus tropicalis
Database: Alliance of Genome Resources disease annotations
Description: A spermatogenic failure that is characterized by sperm flagellar morphological abnormalities that has material basis in homozygous or compound heterozygous mutation in the DNAH1 gene on chromosome 3p21.
Identifier: DOID:0070165
Synonyms: SPGF18
Parent terms: is a autosomal recessive disease; is a spermatogenic failure
Evidence codes: IEA electronic annotation

Associated genes (1):
- dnah1 (dynein axonemal heavy chain 1): implicated via orthology, IEA based on DNAH1 (Hsa)
